amelogenesis imperfecta hypomaturation type 2A4
Homo sapiens, Rat Genome Database disease ontology annotations

An amelogenesis imperfecta caused by homozygous mutation in the C4ORF26 gene on chromosome 4q21.

Identifier: DOID:0110062
Synonyms: AI2A4; amelogenesis imperfecta, hypomaturation type IIA4; amelogenesis imperfecta type IIA4
Parent terms: is a autosomal recessive disease; is a Amelogenesis Imperfecta Hypomaturation Type
Evidence codes: IAGP association of genotype and phenotype

Genes annotated directly (1):
- ODAPH (odontogenesis associated phosphoprotein): IAGP from ClinVar; IAGP from OMIM; IAGP from ClinVar PMID:22901946; 1 more
